Organism: Rattus norvegicus
Source: miEAA, Published specific tissue mature

microRNAs (1):
rno-miR-184

microRNA set: Eyeball
